Phenotype: abnormal optic choroid morphology
Species: Mus musculus
Database: Mouse Genome Informatics, Mammalian Phenotype annotations of single-gene genotypes
Description: any structural anomaly of the thin, highly vascularized membrane covering most of the posterior of the eye between the retina and the sclera
Identifier: MP:0005098
Synonyms: abnormal choroid morphology; abnormal posterior uvea morphology; abnormal tunica vasculosa bulbi morphology; abnormal uveal tract morphology; abnormal vascular layer of the eyeball morphology; tunica vasculosa oculi abnormalities
Parent terms: is a abnormal uvea morphology
Child terms with annotated genes: abnormal choroid pigmentation (17); abnormal Bruch membrane morphology (15); abnormal choroid vasculature morphology (29); choroid coloboma (1)

Genes whose perturbation gives this phenotype (17):
- Cyp4v3 (cytochrome P450, family 4, subfamily v, polypeptide 3): Cyp4v3<tm1(KOMP)Vlcg>/Cyp4v3<tm1(KOMP)Vlcg> PMID:25118264
- Ints15 (integrator complex subunit 15): Ints15<em1Takas>/Ints15<em1Takas> PMID:36851842
- Ccr2 (C-C motif chemokine receptor 2): Ccr2<tm1Mae>/Ccr2<tm1Mae> PMID:14566334
- Serpinc1 (serine (or cysteine) peptidase inhibitor, clade C (antithrombin), member 1): Serpinc1<tm1Dwr>/Serpinc1<tm1Dwr> PMID:14592998
- tmgc24: tmgc24/tmgc24
- tmgc29: tmgc29/tmgc29
- Cm (coloboma deletion region): Cm/+
- tmgc22: tmgc22/tmgc22
- Ccl2 (C-C motif chemokine ligand 2): Ccl2<tm1Rol>/Ccl2<tm1Rol> PMID:14566334
- Stra6 (stimulated by retinoic acid gene 6): Stra6<tm1.1Jvli>/Stra6<tm1.1Jvli> PMID:24852372
- Dtnbp1 (dystrobrevin binding protein 1): Dtnbp1<sdy>/Dtnbp1<sdy> PMID:12923531
- tmgc23: tmgc23/tmgc23
- tmgc25: tmgc25/tmgc25
- Cd46 (CD46 antigen, complement regulatory protein): Cd46<tm1Atk>/Cd46<tm1Atk> PMID:27295359
- Bloc1s4 (biogenesis of lysosomal organelles complex-1, subunit 4, cappuccino): Bloc1s4<cno>/Bloc1s4<cno> PMID:11110696
- Prss56 (serine protease 56): Prss56<glcr4>/Prss56<glcr4> PMID:21532570
- Mitf (melanogenesis associated transcription factor): Mitf<Mi>/Mitf<Mi> PMID:4963367; Mitf<Mi-wh>/Mitf<Mi-wh> PMID:4963367

Further genes annotated to more specific terms (41):
Ppargc1a, Gt(ROSA)26Sor, Plg, C1qtnf5, Lyst, Nos1, Apoe, Hps3, Hps4, Efemp1, Cd59a, Itgb2, Cd44, Ece1, rnv8, Pmel, Vps33a, Timp3, Abca4, Kxd1, Ednrb, Plau, Ldlr, Vldlr, Cfh,
Prkcq, Icam1, Tcra-J, Nos2, Il10, Plat, Adam15, Ap1g1, Hps1, Hps5, Ptgs2, Cd36, Cx3cr1, Cd1, Slc38a8, Abcc6
